microRNA set: male genitalia development (GO:0030539)
Species: Homo sapiens
Database: miEAA, GO Annotations indirect mature

microRNAs (96):
- hsa-miR-612
- hsa-miR-548az-5p
- hsa-miR-6808-5p
- hsa-miR-1913
- hsa-miR-4649-3p
- hsa-miR-4445-3p
- hsa-miR-4252
- hsa-miR-3685
- hsa-miR-4478
- hsa-miR-6882-3p
- hsa-miR-508-5p
- hsa-miR-4793-3p
- hsa-miR-567
- hsa-miR-616-5p
- hsa-miR-3187-5p
- hsa-miR-1226-3p
- hsa-miR-5006-5p
- hsa-miR-215-5p
- hsa-miR-3613-3p
- hsa-miR-939-3p
- hsa-miR-371b-5p
- hsa-miR-373-5p
- hsa-miR-6867-5p
- hsa-miR-500b-3p
- hsa-miR-6892-3p
- hsa-miR-16-5p
- hsa-miR-372-5p
- hsa-miR-181a-2-3p
- hsa-miR-6860
- hsa-miR-6720-5p
- hsa-miR-6818-5p
- hsa-miR-532-3p
- hsa-miR-212-3p
- hsa-miR-3156-3p
- hsa-miR-7703
- hsa-miR-595
- hsa-miR-940
- hsa-miR-297
- hsa-miR-4781-3p
- hsa-miR-22-3p
- hsa-miR-6884-5p
- hsa-miR-15a-5p
- hsa-miR-766-3p
- hsa-miR-1292-3p
- hsa-miR-4722-5p
- hsa-miR-548al
- hsa-miR-6777-3p
- hsa-miR-335-5p
- hsa-miR-877-3p
- hsa-miR-642a-5p
- hsa-miR-485-5p
- hsa-miR-155-3p
- hsa-miR-2276-5p
- hsa-miR-137-3p
- hsa-miR-4313
- hsa-miR-5189-5p
- hsa-miR-1236-3p
- hsa-miR-8485
- hsa-miR-147a
- hsa-miR-148b-3p
- hsa-miR-6512-3p
- hsa-miR-1827
- hsa-miR-371a-5p
- hsa-miR-3929
- hsa-miR-4637
- hsa-miR-1285-3p
- hsa-miR-498-5p
- hsa-miR-302d-5p
- hsa-miR-6849-3p
- hsa-miR-661
- hsa-miR-4301
- hsa-miR-206
- hsa-miR-548t-5p
- hsa-miR-128-3p
- hsa-miR-891b
- hsa-miR-223-5p
- hsa-miR-7159-3p
- hsa-miR-6827-3p
- hsa-miR-302b-5p
- hsa-miR-665
- hsa-miR-340-3p
- hsa-miR-4755-3p
- hsa-miR-7108-3p
- hsa-miR-192-5p
- hsa-miR-7152-5p
- hsa-miR-6893-5p
- hsa-miR-1471
- hsa-miR-181a-5p
- hsa-miR-7160-5p
- hsa-miR-196a-3p
- hsa-miR-1266-3p
- hsa-miR-6887-3p
- hsa-miR-513a-3p
- hsa-miR-5003-5p
- hsa-miR-193a-5p
- hsa-miR-324-3p
